microRNA set: Leukemia, Lymphoblastic, Acute, B-Cell
Species: Homo sapiens
Database: miEAA, HMDD precursor

microRNAs (7):
hsa-mir-1290, hsa-mir-151a, hsa-mir-15a, hsa-mir-221, hsa-mir-223, hsa-mir-323b, hsa-mir-451a
